Set: Prostate-epithelial cell
Species: Homo sapiens
Database: Harmonizome dataset Tabula Sapiens Gene-Cell Associations
Description: epithelial cell from prostate associated with CL_0000066 (Tabula Sapiens)
Set type: cell type
Association: gene-cell type associations by differential expression of gene across cell types
Measurement: gene expression by RNA-seq

Genes (100):
FDX1, PRPS2, AKR1B1, GSTM3, TRMT6, PEX2, DUSP4, FADS2, TWF1, APIP, CHEK1, TSC2, LAPTM4A, APOBEC3G, ENPP4, ABCG2, CHMP1B, PLA2G4A, DNAJC15, RBBP7, TMEM101, ARHGEF37, PDK4, SEC23B, PCTP,
PTGS2, ELOVL5, CHKA, TCEAL4, GATA2, ACSL6, GCH1, MTA1, ENPP3, HOXB6, TCEAL3, ENPP5, HOXB7, SLC2A9, MT1E, GSTP1, FAIM, PAQR8, CDO1, AP3S1, SMOX, PLLP, CD81, CROT, FAM167A,
SBSPON, SDSL, TSPYL5, HYI, RAB11FIP2, AMOT, MFSD2A, APOBEC3F, APOBEC3C, CBLL1, CD9, PLA1A, RAB6B, MAGIX, SWI5, CDK2AP2, MCF2, APOBEC3H, TBX3, FKBP2, FBXO32, VIPR1, SPINK2, OSBPL6, MT1F,
SAXO1, CCNI2, TBC1D30, PDRG1, SORD, PTDSS1, NRCAM, GNAO1, COX17, GAS2L1, RDH16, MZT2A, WDR48, CYSLTR2, ZNF626, HSD17B4, TMEM100, LYSMD2, PORCN, KIF22, RPL36AL, XAB2, GATA3, KCTD14, SERPINA5
